cul2-ring ubiquitin ligase complex
Homo sapiens, Harmonizome dataset GO Cellular Component Annotations 2015

A ubiquitin ligase complex in which a cullin from the Cul2 subfamily and a RING domain protein form the catalytic core; substrate specificity is conferred by an elongin-BC adaptor and a SOCS/BC box protein. (Gene Ontology, GO_0031462)

Link: http://amigo.geneontology.org/amigo/term/GO:0031462
Set type: cellular component

Genes (7):
- ASB4 (ankyrin repeat and SOCS box containing 4)
- COMMD1 (copper metabolism domain containing 1)
- CUL2 (cullin 2)
- ELOB (elongin B)
- GLMN (glomulin)
- RBX1 (ring-box 1)
- ZER1 (zyg-11 related cell cycle regulator)
